Set: Abnormal Bronchus Morphology MP:0002264
Species: Mus musculus
Database: Enrichr library MGI Mammalian Phenotype Level 4 2024
Set type: genes associated with a phenotype
Resource: http://www.informatics.jax.org/

Genes (16):
Acvr2b, Cftr, Egfr, Fgf23, Il4ra, Kras, Lamc1, Lefty1, Med1, Mtap, Nkx2-1, Notum, Robo1, Shh, Sox11, Traf4
